# lipid hydroxylation

Organism: Macaca mulatta
Source: Gene Ontology annotations
Aspect: biological process
Evidence codes: IEA electronic annotation

The covalent attachment of a hydroxyl group to one or more fatty acids in a lipid.

Genes annotated directly (3):
- CYP3A43 (cytochrome P450 family 3 subfamily A member 43): involved in, IEA
- CYP3A4 (cytochrome P450 3A64): involved in, IEA
- CYP1A1 (cytochrome P450 family 1 subfamily A member 1): involved in, IEA

Identifier: GO:0002933
Parent terms: is a lipid modification
